Organism: Homo sapiens
Source: miEAA, GO Annotations indirect mature

microRNAs (179):
hsa-let-7b-5p, hsa-let-7e-5p, hsa-miR-101-3p, hsa-miR-105-5p, hsa-miR-1207-5p, hsa-miR-124-3p, hsa-miR-1245b-3p, hsa-miR-1255a, hsa-miR-1255b-5p, hsa-miR-125b-2-3p, hsa-miR-1269a, hsa-miR-1269b, hsa-miR-1277-5p, hsa-miR-1288-3p, hsa-miR-1293, hsa-miR-1296-3p, hsa-miR-130a-3p, hsa-miR-130b-3p, hsa-miR-132-3p, hsa-miR-134-5p, hsa-miR-136-5p, hsa-miR-139-3p, hsa-miR-142-5p, hsa-miR-148a-3p, hsa-miR-148b-3p,
hsa-miR-151a-3p, hsa-miR-152-3p, hsa-miR-16-5p, hsa-miR-181a-5p, hsa-miR-181b-5p, hsa-miR-181c-5p, hsa-miR-181d-5p, hsa-miR-1825, hsa-miR-185-5p, hsa-miR-186-5p, hsa-miR-18a-3p, hsa-miR-1909-3p, hsa-miR-193b-3p, hsa-miR-194-3p, hsa-miR-199a-5p, hsa-miR-199b-5p, hsa-miR-19a-3p, hsa-miR-19b-3p, hsa-miR-205-5p, hsa-miR-2113, hsa-miR-212-3p, hsa-miR-215-3p, hsa-miR-218-5p, hsa-miR-2355-3p, hsa-miR-23a-3p,
hsa-miR-26a-5p, hsa-miR-26b-5p, hsa-miR-27b-5p, hsa-miR-301a-3p, hsa-miR-301b-3p, hsa-miR-30a-5p, hsa-miR-31-3p, hsa-miR-3118, hsa-miR-3145-3p, hsa-miR-3148, hsa-miR-3150b-3p, hsa-miR-3153, hsa-miR-3161, hsa-miR-320a-3p, hsa-miR-320b, hsa-miR-320c, hsa-miR-320d, hsa-miR-329-3p, hsa-miR-329-5p, hsa-miR-335-3p, hsa-miR-335-5p, hsa-miR-340-5p, hsa-miR-362-3p, hsa-miR-363-5p, hsa-miR-3666,
hsa-miR-3671, hsa-miR-3679-3p, hsa-miR-3688-3p, hsa-miR-369-3p, hsa-miR-374a-5p, hsa-miR-374b-5p, hsa-miR-375-3p, hsa-miR-3912-5p, hsa-miR-3941, hsa-miR-421, hsa-miR-423-5p, hsa-miR-4295, hsa-miR-4306, hsa-miR-4317, hsa-miR-4429, hsa-miR-4446-5p, hsa-miR-4450, hsa-miR-4453, hsa-miR-4457, hsa-miR-4474-3p, hsa-miR-4483, hsa-miR-4499, hsa-miR-4515, hsa-miR-4517, hsa-miR-4538,
hsa-miR-454-3p, hsa-miR-455-3p, hsa-miR-4639-5p, hsa-miR-4642, hsa-miR-4644, hsa-miR-4646-3p, hsa-miR-4652-3p, hsa-miR-4682, hsa-miR-4689, hsa-miR-4699-3p, hsa-miR-4704-5p, hsa-miR-4709-5p, hsa-miR-4711-5p, hsa-miR-4716-5p, hsa-miR-4726-3p, hsa-miR-4731-3p, hsa-miR-4740-5p, hsa-miR-4743-3p, hsa-miR-4757-5p, hsa-miR-4763-3p, hsa-miR-4784, hsa-miR-4789-3p, hsa-miR-4789-5p, hsa-miR-4801, hsa-miR-484,
hsa-miR-491-5p, hsa-miR-506-5p, hsa-miR-513b-5p, hsa-miR-5192, hsa-miR-5197-5p, hsa-miR-548ag, hsa-miR-548ai, hsa-miR-548as-3p, hsa-miR-548at-5p, hsa-miR-548ba, hsa-miR-548m, hsa-miR-5583-3p, hsa-miR-5590-3p, hsa-miR-5692b, hsa-miR-5692c, hsa-miR-570-3p, hsa-miR-570-5p, hsa-miR-578, hsa-miR-599, hsa-miR-603, hsa-miR-607, hsa-miR-6074, hsa-miR-6079, hsa-miR-6124, hsa-miR-6722-3p,
hsa-miR-6733-5p, hsa-miR-6739-5p, hsa-miR-6744-3p, hsa-miR-6745, hsa-miR-6748-5p, hsa-miR-6756-5p, hsa-miR-6766-5p, hsa-miR-6773-3p, hsa-miR-6783-5p, hsa-miR-6804-5p, hsa-miR-6832-3p, hsa-miR-6847-3p, hsa-miR-6857-3p, hsa-miR-6857-5p, hsa-miR-6858-5p, hsa-miR-6868-3p, hsa-miR-6878-3p, hsa-miR-6880-5p, hsa-miR-6888-3p, hsa-miR-7853-5p, hsa-miR-8076, hsa-miR-8081, hsa-miR-8485, hsa-miR-877-3p, hsa-miR-889-3p,
hsa-miR-892c-5p, hsa-miR-9-3p, hsa-miR-943, hsa-miR-96-5p

microRNA set: amino acid:sodium symporter activity (GO:0005283)
